GO term: paramesonephric duct development
Species: Xenopus laevis
Database: Gene Ontology annotations
Description: The process whose specific outcome is the progression of the paramesonephric duct over time, from its formation to the mature structure. Mullerian ducts (or paramesonephric ducts) are paired ducts of the embryo that run down the lateral sides of the urogenital ridge and terminate at the mullerian eminence in the primitive urogenital sinus. In the female, they will develop to form the fallopian tubes, uterus, cervix, and the upper portion of the vagina; in the male, they are lost. These ducts are made of tissue of mesodermal origin.
Identifier: GO:0061205
Synonyms: Mullerian duct development
Parent terms: is a developmental process involved in reproduction; is a tube development; is a animal gross anatomical part developmental process
Aspect: biological process
Evidence codes: ISS sequence or structural similarity

Genes annotated directly (1):
- lhx1.L (LIM homeobox 1 L homeolog): acts upstream of or within, ISS
